Organism: Homo sapiens
Source: Enrichr library Rummagene signatures
Set type: gene sets mined from supplementary tables of open-access papers
Resource: https://rummagene.com/

Labelled down (52):
ARF1, MUC2, ATP6V1B1, ATP6AP1, PLCG1, ERO1A, SEC61B, TCIRG1, PDIA4, PRKX, SEC61G, ATP6V1A, KCNQ1, ATP6V1G2, PLCG2, ATP6V1C1, ATP6V1D, SLC12A2, ATP6V1C2, PRKCA, SEC61A1, ATP6V1F, ATP6V1E1, ATP6V0E1, KDELR3,
ATP6V0D1, TJP1, PRKY, PRKCG, ADCY9, ATP6V0C, ATP6V1H, ADCY3, ATP6V0A2, ATP6V0E2, CFTR, ATP6V0A1, PRKACB, ACTB, PRKCB, ATP6V1G1, ATP6V1B2, ATP6V0A4, SEC61A2, TJP2, KDELR2, ATP6V0D2, ACTG1, ATP6V1G3, ATP6V0B,
KDELR1, PRKACA

Gene set: PMC4496176-oncotarget-06-8687-s002.xls-breast down-regulated-Unnamed 127
Study: PMC4496176
